# positive regulation of receptor clustering (GO:1903911)

Organism: Homo sapiens
Source: miEAA, GO Annotations indirect mature

microRNAs (27):
- hsa-miR-101-3p
- hsa-miR-19b-2-5p
- hsa-miR-5702
- hsa-miR-1260b
- hsa-miR-769-3p
- hsa-let-7b-5p
- hsa-miR-552-3p
- hsa-miR-6768-5p
- hsa-miR-8080
- hsa-miR-8070
- hsa-miR-3937
- hsa-miR-19b-1-5p
- hsa-miR-2052
- hsa-miR-4493
- hsa-miR-6126
- hsa-miR-19a-5p
- hsa-miR-605-3p
- hsa-miR-582-5p
- hsa-miR-155-5p
- hsa-miR-4672
- hsa-miR-1265
- hsa-miR-6504-3p
- hsa-miR-423-5p
- hsa-miR-190a-3p
- hsa-miR-4789-5p
- hsa-miR-6864-5p
- hsa-miR-3152-3p
